Organism: Homo sapiens
Source: Harmonizome dataset TISSUES Text-mining Tissue Protein Expression Evidence Scores
Set type: tissue
Association: protein-tissue associations from automated text-mining of biomedical literature
Measurement: association by text-mining

Genes (2520):
POMC, GNRH1, PRL, TRH, GHRH, CRH, SST, IGF1, AVP, TSHB, GH1, MEN1, INS, GNRHR, NPS, VIP, PROP1, ADCYAP1, TH, GHRHR, GHRL, CALB1, NPY, POU1F1, GAL,
HESX1, PDYN, LHX3, PTTG1, GHSR, FSHB, ADCY2, NR3C1, ESR1, GRM1, DRD2, FST, CRHR1, LEP, AIP, FOS, TAC1, ATXN1, LHX4, CHAT, GAD2, SSTR5, TRHR, SHBG, FSHR,
GNAS, PRNP, GCG, SSTR2, TRPC3, SYP, LHB, SCG5, CALM1, ACHE, CALM2, CALM3, GFAP, THRB, PVALB, NTS, CPE, PAM, CALCA, GHR, ATXN3, PRLH, CALB2, SLC1A6, BDNF,
GRID2, PENK, SSTR1, CACNA1A, CHGA, CORT, SCG2, CBLN1, GNRH2, CSH2, IGFBP3, NR5A1, OXT, KISS1R, NGF, PRLR, CCK, SHH, CNTN5, TXNRD2, TRPC6, CNR1, INHA, CSH1, AVPR1B,
SMUG1, SERPINA6, DIO2, ATXN7, PRKAR1A, PITX1, SLC1A3, KISS1, AR, ENO2, RELN, ITPR1, FGF2, ALB, CREB1, ESR2, ACD, DNAH8, SSTR3, GRP, IL1B, PGR, FGF1, SOD2, GRIA1,
LEPR, PITX2, NPPA, VIPR1, CHGB, REN, NPR1, RNASEH2A, GUCY2C, SSTR4, DBH, GAST, GLUL, ABAT, GABBR1, MBP, MAP2, HSD3B1, OTX2, SACS, ATXN2, PCSK1, BCS1L, SLC6A4, DDC,
CRHBP, GAD1, GRIA4, EN2, IRF6, NR0B1, GNRHR2, ACTB, GPX4, UCN, SPTBN2, CA4, GPX1, ACTG1, SLC17A7, CAT, GPX5, HTR1A, SNED1, GH2, BCHE, NR3C2, JUN, PTF1A, GLB1,
SLC17A6, TG, MC2R, PTH, TRPC7, CASP3, DECR1, PNMT, CHRNA4, PCNA, GRIN2C, ZIC1, FGF8, SULT2A1, NPC1, NEUROD1, SYN1, NTF3, SLC1A2, THRA, IL6, MARCHF7, GJD2, GRM5, PCSK2,
MNX1, ARG2, TP53, CDKN1B, MAPT, ODC1, HTN3, NES, CBLN2, TF, DBT, GRIN2A, SCN8A, PLCB4, PPY, PTCH1, TGFB1, NMB, OPRM1, PCP2, SOX3, CRHR2, PECR, EN1, SLC6A1,
SERPINA7, HCRT, CNTN2, GLUD2, TBX19, C9orf72, GNA11, GRM2, GNA15, CARTPT, RBFOX3, IGSF1, ALPP, RICTOR, MAOB, NGFR, ALPL, TSEN54, ALPG, PLEKHG4, RB1, IGF2, PAX6, ATOH1, MIF,
IGFBP1, CPA6, FTL, TNF, LHCGR, THRSP, GRIN2B, STAR, SEM1, SDF4, FTH1, VLDLR, CPB1, CREM, TPH1, GALP, HSPA4, ACE, ADM2, GRM4, GBX2, APP, RAB3A, ACVR2A, NMU,
CBLN3, VGF, PYY, TRHDE, CGB8, CGB5, ISL1, ITPR3, RORA, ACVR1B, FOXP2, AGRP, THOP1, EGR1, GSTA2, SLC16A2, GRIK1, GSR, CGB3, CGB7, IL1A, NF1, ATP2B2, TAP1, EDN3,
DAO, ADM, NCAM1, TSHR, CSTB, GSTA1, MAOA, TTR, MC3R, RCVRN, CBLN4, AQP4, MGAM, TAC3, MAP1B, TWNK, SLC18A3, PAX2, NPFF, NPPC, MC5R, BAX, AKT1, CDK5, GLS,
GLS2, GLI1, AMH, AGT, GPHN, GSTA3, GSTA4, PREP, HSD11B2, RAB3B, SCG3, CYP2B6, FAAH, AFG3L2, MC4R, HSD11B1, ACP3, SYT1, RESP18, OPN4, RET, CRY1, PPP1R17, MAP4, GAPDH,
PTTG1IP, LAP3, PRLHR, PER2, GDNF, NPAT, OXTR, DMD, SIX6, B3GAT1, NRGN, FGF14, IFI30, IGF1R, SRC, ATM, BMP4, GDF5, KNG1, ANXA1, SLC18A2, GPHA2, FGFR1, PRKCG, UBE3A,
FXN, NDUFB11, ATCAY, NPFFR1, BSN, FMR1, SOX2, KCNMA1, NEFL, SKOR2, SNAP23, TSPO, KCNC1, CGA, CDKN2C, AGTPBP1, GRIA2, KLHL1, FGFR4, SIX3, GALR2, NPC2, RHO, TRIM37, CHST8,
PSEN1, PLA2G1B, CTSD, GRID2IP, MGP, PSENEN, NOS1, GPR50, BARHL1, TUBA1A, NTF4, COMT, ASTN1, MCM8, CYP19A1, CSN1S1, HIGD1B, MECP2, AHR, NEUROD2, FDX1, GRIN2D, ANOS1, GAP43, CNTF,
CPD, DSCAM, FURIN, NPTX2, DES, GLI2, TTBK2, APOE, DLL1, DNTT, GATA2, MKI67, KCNA2, DAG1, KCNA1, GPHB5, PCSK1N, RWDD3, SCTR, TNR, FGF17, STAT5B, MTNR1A, CCND1, QPCT,
HK1, CA13, SUCLG2, FN1, ADA, SLC32A1, AVPR2, NOTCH1, NME1-NME2, THY1, TECTA, EDNRA, CAMK4, TNC, ADORA1, NOS3, VRK1, ZIC4, BCL2L11, PTPRZ1, FOXL2, LRP8, CDKN2A, PYGM, TACR1,
SOCS3, DCX, AMPH, ALDH5A1, NT5E, STAT3, CP, ZIC2, RTN1, SMO, DIO3, NRCAM, CCKBR, DSE, PSAP, S100B, CNP, NME2, CDIPT, IGFBP2, NEFH, ANP32A, RPIA, JAK2, STX1A,
NKX2-1, INSR, RGS8, RBM10, PDE10A, KLF10, SMAD2, DOP1B, PNMA2, TACR3, CA2, PROKR2, SLC4A10, WNT1, MME, RYR1, UNC5C, PER1, CHRFAM7A, P2RX2, CDK4, NLE1, UCN2, RTN4, DIO1,
HRH1, PTPRR, GOT1, PICK1, PGPEP1, FKTN, PNOC, MAP1A, MBOAT4, HPCAL1, FYN, GOT2, CAMK2A, MGLL, SERPINB8, PGF, SMR3A, NFASC, G6PD, CSAD, LRCH4, ITGA2, CHD7, PCDH11X, CNTN6,
BEAN1, SLC5A5, SLC6A2, VIM, HEXA, GDF9, GALR1, OTX1, TPO, STXBP1, FABP7, NSMF, ELSPBP1, PTHLH, KCNK9, EDN1, NTM, SLC16A7, DNER, ZIC3, POU4F1, EGFR, NCOA1, CA1, PCDH11Y,
GALR3, GNAZ, CAMK2G, TSC2, HMOX1, ATXN1L, KCNC3, VEGFA, OPRK1, PDE1A, TTPA, MECOM, PRRX2, MLX, PRIMA1, TIPRL, GNAQ, IAPP, PTEN, CLN3, SLC17A8, CTRL, HTR2C, KCNC4, HSD17B6,
POU6F1, ADRB2, NMUR2, NNAT, SGCE, CASR, NTN1, ADNP, AFP, HDC, HPX, CDH2, PYCR1, KCNA6, KCNA4, CD68, OPRL1, SLC1A7, ATOH7, FOXN4, HCN1, PREB, RNPEP, FUT4, CD4,
CDKN2D, MAPK8, THAP1, DBI, ESPL1, SP6, CCND2, FRY, PPP1R12A, GRM7, AANAT, ADRA2A, TOR1A, ERBB4, HCN3, SCRT1, GUSB, GJA1, NPBWR1, CTSB, APOD, TSEN34, HTT, MAG, YME1L1,
DPYSL5, PTK7, HRAS, S100G, SP4, PTGS2, CALCB, HPCA, TFRC, VSX2, HAPLN4, SELENOS, LHX2, NGB, LGALS3, CLEC2A, PDE4A, MLN, CDR2, CNOT2, BCL2L1, DAGLA, RARS2, NRG1, CA3,
CDK5R2, PRKG2, FGFR2, UCN3, VAPA, WDR81, PLG, TFAP2A, HMGA1, NPW, PPT1, CALCRL, PDE11A, ANK3, EYA3, HSPA8, CYP11B2, SRY, H3-7, CDKN1C, EBF2, SYNE2, ATP2B3, PDE8B, ALDH1A1,
LUZP6, GSK3B, CACNA1G, H3-3B, H3-3A, CA8, MC1R, GLRA3, MEA1, CLN6, BMP15, MGMT, NSF, TXNL4B, PLAT, CTNNB1, OLIG2, LIFR, ANK1, DTNB, SLC30A1, TBP, BTNL2, TSKU, SCGN,
SAR1A, KCNAB3, PTPA, RTN4R, INA, ACVR1, PLXNB2, HNMT, DLD, SMAD4, OPN5, PMM2, UGT1A7, HRH3, HTR3A, NEFM, TMED10, HSD17B1P1, KLK1, CD34, FGF10, PITX3, MDH1, NR2C2, SRR,
UGT1A10, FOSB, MMP9, CASP8, UGT1A8, UGT1A5, CCKAR, PPARG, UGT1A4, CS, DLK1, MTOR, CPLX2, PTGDS, AHI1, JUND, NCAN, PCSK6, CYP1A1, IGFBP5, CABP1, KLK3, CDC42, DAD1, GRIK4,
MED12, BARHL2, MDH2, HOMER1, KCTD11, ENPEP, PAF1, MIB1, SHANK2, NRL, PTPN11, ENO1, GDA, CPA2, GIP, CACNA2D2, IFT122, NCS1, INHBB, LDB1, ALDH1B1, COX5A, NCOR1, NLGN2, HMGA2,
UGT1A9, SMAD3, RYR3, GCGR, SLC2A2, APTX, POU4F2, PROK2, PORCN, ASCL1, SELENOH, NEUROD4, NHLRC1, P2RX1, RAPGEF4, PRKN, KCNA5, CRYGD, RETN, TSEN2, EPHB3, AQP2, RTP2, NOTCH2NLA, XPNPEP1,
EPB41L1, TMSB4X, PTPRD, RANBP3, APLNR, SDHA, NOTCH2, FRMD3, RASGRF1, SERPINA4, IL2, CDH1, MOG, TXN, TJP1, CERS4, OXR1, DRD3, CTSA, MAB21L1, CAST, EPHA4, ANPEP, KCNJ4, GFRA2,
ELL, PDE1B, FAT2, DNM2, EXOSC3, SYT4, KCNJ10, GJC1, NMUR1, CXCL1, DLG4, UGT1A1, SCN10A, CACNG2, MFGE8, MAPK14, PAK3, SERPINE2, TYRO3, NMT1, ZHX2, PURA, PLA2G6, AQP9, PKM,
POMGNT1, RAC3, LHX9, DDO, SRP72, RAC1, CDH7, HSP90AA1, PLEK, CARD17P, SERPINB6, PIDD1, FUS, FSTL3, PDE5A, STMN2, RAB18, SYT14, CLOCK, DNAAF10, HMOX2, SMPD1, TMEM50B, GCK, ARHGAP26,
GPR39, SHANK3, ARNT2, LPO, FGF3, NUCB2, KCNJ9, JAG2, LGALS1, VCAN, OTUD4P1, OTUD4, LMX1A, DEAF1, PRND, GPER1, CES1, TNNC1, RBFOX1, SRPX2, BGLAP, CFD, P2RX4, PTDSS2, KLF9,
PRSS21, ROBO3, SYT2, FGF9, PNMA1, DLGAP1, PYGB, SYT3, HGFAC, NR5A2, SV2B, HAL, GRIN1, KIAA1549, ADCYAP1R1, VAMP1, PNPLA6, TMPO, PAX8, SLC17A5, NAB1, TRPC4, MYCN, BMP6, PLP1,
CA14, DUSP1, CDH19, MKRN3, SLC6A7, CXCL12, CYP11A1, CPLX1, DNMT3B, SNAP25, CYP21A2, BOC, MYO5A, CDKN1A, SPAG11A, LDLR, PYGL, SEMA3A, KCNH6, BCL2, SCRG1, PTPN12, RGS4, GALC, KIRREL3,
CRYAB, KCTD21, ATP7A, L1CAM, CNTFR, CNPY1, SYTL4, TRNAU1AP, DPP7, CRY2, CNTNAP2, KCNJ12, NMBR, ADRA1D, CNTN1, PLOD2, MCHR1, SLC4A8, MARCKS, GPR3, SETX, OGDH, ACVR1C, BCAN, IDUA,
IVL, ALDH3A2, LATS1, IL1RN, CHST11, EIF2AK3, STAT5A, PTCH2, RPS27A, KRT8, MAPK3, PTCHD1, LYZ, CASQ1, DRD4, GNAI2, ADIPOR2, FZD4, CABP5, CASQ2, PAFAH1B1, STC1, PPP2R2B, TGFBR2, RAB1B,
CREBBP, P2RY2, ANXA5, LHX1, SMARCB1, CYP2E1, PTN, XKR4, KCNC2, MANF, BLVRA, ANK2, WDFY1, ARF3, GRIN3A, CDH4, STS, CTSH, IARS1, GPR153, ADRA2B, SPAG11B, PRCC, ATXN10, SOX1,
SYT17, RALGAPA1, ZZEF1, DNASE1, CST8, LGALS4, MTNR1B, ACO2, STAB2, SDHD, ERBB2, NDP, PFKM, SEMA4C, SKIC3, MMEL1, SPTB, NAP1L5, RBPJ, IFNA1, GNS, UBB, PGRMC1, EDA, NFIX,
NLGN3, NOP56, ATP6AP1, SLC25A12, NPY2R, KCNJ3, RBBP5, CSHL1, GAS7, GOLPH3, NPFFR2, DICER1, CLU, MAGI2, CES4A, CDH8, IL1R1, ERG, NPR2, PCP4, CLCF1, UBC, ADIPOR1, CYP2D6, DLG1,
NOL3, EPM2A, CSN2, NHLH2, UTRN, GABBR2, HDAC9, CD79A, TRPV1, PRKG1, HAND2, DISC1, ELANE, XPA, F2, MACROH2A1, RAP2B, TSPOAP1, FOLH1, NBN, NPEPPS, PON1, TPRKB, CYP11B1, P2RX7,
KCNN3, PKD2, PCDHA1, EIF4G2, MMD, CTSC, ABCC8, ADCY1, GABARAP, AVPR1A, SOX4, MDK, DCC, EPS8, CASP9, RYR2, HCN2, GSN, CHST9, CHST10, INTS4, KCNAB2, GFER, POMT1, DVL1,
INSL3, PMCH, NHLH1, NDN, PKLR, VDR, NAPG, GLI3, TACR2, NOG, FLCN, SDHB, PDGFB, TRIM67, H2AC14, H2AC7, HBA2, ERGIC2, H2AC12, UTS2, TKT, IRS1, TBC1D32, H2AJ, GRIA3,
CRMP1, OGG1, DAGLB, PLOD1, MACROH2A2, NEUROG1, FOSL2, RFC2, SLC6A17, PRKAR2B, MCF2, AQP1, NF2, PPP1R9B, MED27, PSIP1, H2AC17, PDE8A, H2AB1, H2AB2, MTR, H2AZ2, VIPR2, H2AC11, AP1G1,
NUMBL, SIX4, HERC3, SIX1, SLC2A1, SLC8A1, GRIP1, NMS, CRP, DNPEP, SV2A, AMFR, SOX9, PRRX1, KIAA0513, CD44, RPRM, GLRA1, H2AC8, H2AC4, ADRA2C, PHGDH, AFF2, GNAL, RGS3,
MGAT5, TARDBP, PCLO, P2RX3, HSPA9, TAT, HSPA5, TYR, PMPCA, AASDHPPT, CST3, AIF1, KLF6, RAP1GAP, PARP1, ATP1A3, RNF216, ALDOC, UHMK1, PDE1C, ACKR1, VPS72, TET3, HIF1A, CYP4X1,
NUCB1, SLC30A3, AKR7A2, PTPN3, RIPK4, SCN1A, BACE1, BIRC5, SLC20A2, MMP2, HDAC2, PLAGL1, PANX1, SNCB, AGBL4, LHX5, POU3F4, VHL, PFN2, CISH, TLR4, LINS1, EHMT1, BAZ2A, BCO1,
SLC8A2, NR1D1, CRAT, PANX2, KL, SYNPR, NRAP, PPP2R5B, PTGS1, VAMP2, ELAVL3, GDF10, SLITRK1, IKZF1, ARSA, CCND3, PQBP1, ARC, NFIA, RARS1, SLC30A4, NFIC, CYP2D7, FLRT3, MRI1,
HES5, RGS7, SP1, CLTC, TBR1, NPPB, ECEL1, MRGPRX2, HIC1, RAB3D, TRPC1, UGT1A3, RNASE13, ZNF385A, IDH3B, HOMER3, CPLX4, POMT2, CTSS, BAIAP2, FOXO6, HSD17B4, SCN3A, TET1, FABP3,
PDE4B, SNTG2, MAPK8IP2, NPR3, NR4A1, BBS2, FAT3, MSMB, HR, CIZ1, SKOR1, PSMC3IP, MB, RAB3GAP1, FOXO1, CHRM3, ATP11A, PREX2, GRN, CSN3, CYS1, STRN, SLC6A15, KIRREL2, CCDC88C,
MYC, ID2, SDHC, GGT1, CALR, CDKL2, SIM1, LCK, BMP2, INTU, CCNB1, OPHN1, RLIM, KCNK4, SULT1A4, MSX1, HOMER2, CHRD, BOD1, DNAJC5, RLN3, TES, WFS1, UGT8, CDK2,
ODF4, MAB21L2, FLNA, IFITM1, ARSH, CAMK1, SRSF9, MTO1, SKP2, ASTN2, HOXA2, ATP2A2, CCSER1, AADAT, CDH3, INPP4A, LRRK2, GPR12, NEUROG2, ST8SIA2, TEF, ABCB1, RHCG, CIB1, EHBP1L1,
EZR, PTH2R, TAMALIN, EIF2S1, AQP12A, SMS, POR, WWC1, SLC5A7, RHOD, APBB1, GLRA2, CAMK2B, KCNJ11, SULT1A1, CYTL1, TGFB2, PHF1, DPYSL4, TGFB3, HBA1, NRTN, CELSR3, DSC3, MLNR,
YY1, CNGB3, RBP1, SRRM1, SCN2A, KCNJ5, PGK1, TPP1, MEF2A, LRP5, RPS6KB1, LMX1B, HTR1D, TEX261, ANXA2, ROBO2, COCH, SIL1, HCN4, CHST12, PCDH10, ZDHHC8, ZNF423, MOCS3, CBS,
IGFBP6, KCNJ8, PXDN, AQP3, TGOLN2, SDCBP, PANX3, CDKN3, GOLGA2, TSPYL2, TRMT1, TCHHL1, ARF1, RXRB, VAMP4, PROM1, UBL5, SAXO4, MXD3, ESRP1, PSMC2, PAM16, STX6, NUP35, GRAP,
VAMP3, GRK2, PLCB1, EMC3, MSI1, STK33, ECE1, RCN3, CLIC6, MFSD8, ELK1, RAX, NTRK3, RIN3, MSI2, SNIP1, PSMA3, SDC3, PRH2, RGS19, PCSK7, USP33, STYX, CPA5, SNTA1,
VWF, TUBG2, PPM1D, GGH, DIS3L, CBX4, WSB1, MXRA8, ARRB2, LRP1B, NECTIN3, IL13RA2, AURKA, SULT4A1, STAT1, PPP1R1B, CTNNA3, CADPS, MAPK8IP1, NPAS4, NCDN, RBM23, LMAN2, CREBZF, RCN1,
HAPLN1, UTS2B, PEX5, ECRG4, RAB8B, UBE2J1, BPIFA2, EYA1, MET, GOSR2, OVCA2, PIP5KL1, COX17, PITPNB, PACS1, TUBG1, PDCL3, SPRR1B, MPRIP, TNFSF10, PITPNA, SMPD3, PCSK4, PIP5K1A, MT1M,
PTPRN, ATIC, PTH2, MIXL1, DSCAML1, RASD1, NEU1, ILDR2, KLC3, SHANK1, TOP1, AP1M1, GTF2B, RIC3, DOCK11, SYCN, SCP2, DMXL2, GADD45G, COPS5, PIP5K1B, LMO3, GCN1, PIP5K1C, CRYM,
SUPT5H, GRHL1, CTNNA1, FBXO17, PRMT8, CTBP2, H2BC26, H2BC18, H2BC9, KLK11, KAT5, H2BC5, RXRG, SHC1, BMAL1, HHIPL1, KCNV1, PLXDC1, H2BC1, ALG1, EIF5, DMBT1, UGCG, RGS12, YKT6,
H2BC7, H2BC4, HTR5A, ETV1, RPGRIP1, RLBP1, HHIP, EML2, PIK3CD, LRIG1, PIKFYVE, TNFRSF10A, STK26, WIF1, ILDR1, SCN7A, ADD2, RPGR, PLVAP, USP9X, SLC35B2, PCDH7, BMPR1A, CLDN5, USP14,
PSME1, STRN4, OPA1, BRD4, RNASE2, RD3, ATRN, SAG, NACA3P, DGKI, CPZ, MOB3B, PLCD1, KLRG2, CLEC2L, NRDC, GDI2, TOE1, HES3, PIK3CB, OSM, CNIH2, OVGP1, AGAP3, RAB24,
PCGF2, BDP1, SNCAIP, CPNE4, DGKG, TFAP2E, G2E3, PPFIA3, SIGMAR1, DLGAP2, GNAI3, MT3, PRKCI, DAPK3, STARD6, FBXO25, PLXDC2, BHLHE22, KCNK17, RHBDL3, COA8, ATXN2L, NRBP2, STRADA, FJX1,
SPSB1, CDC25C, ISL2, P4HB, ELAVL2, ACP2, TSGA10, LRRC41, VEZF1, FIG4, HSD17B8, HS1BP3, ARNT, CDC42BPG, PEX13, CNTNAP1, SDK2, CCNG2, PLA2G3, ATP2A3, ING4, TSPAN5, PPFIA1, YWHAH, CNST,
CDK6, DGKB, INSL5, ESRRG, SLC7A3, KRT79, HPDL, CWC27, KLK8, PUS1, DPF1, POU4F3, TMEFF1, PLPP3, MEGF11, ALPK1, ATP6V0A1, CDH6, RAD51, JAG1, USP37, FEM1C, UTS2R, STK4, SYBU,
KRT15, PITPNM2, CLN5, ID4, BHLHE23, PROX1, CEND1, KIAA0319L, PRPF18, MPZ, DISP3, GABRG2, KIFAP3, TTLL1, CTXN1, CNMD, STX5, CTHRC1, GPR37L1, PSEN2, TARP, EFHC1, SPRR2D, SPRR3, PPP1R16B,
ITPR2, PRDX3, RBM17, RXRA, VPS18, IL1RAPL1, ATF6, KCNAB1, LPP, ZNF157, CELSR2, CABP2, ANP32E, PTBP2, ITPKB, CEP120, MRPL49, UCHL1, SV2C, CRTAM, AP4B1, SEMA6A, SHC3, MEGF9, OPCML,
PXDNL, CUL1, PLCB3, GLRX, S100A6, SAMD3, RGS7BP, PRAF2, LINGO1, SIAH1, BCLAF1, SPIRE2, CTNNBIP1, KIF17, SPTAN1, LLGL1, TBC1D5, ZFX, NEDD4, DKK1, DGKZ, STIP1, AQP11, RBM28, PDGFRB,
SLC9A7, PACSIN1, IGFBP7, PITPNM1, NAPSA, EDN2, FLG, PCDHA10, LACRT, ID3, MED23, MAPK7, CERKL, CPLX3, RNASE3, IL4R, FXYD6, MED14, CELSR1, VSX1, DNAJC3, CRX, YBX3, KEL, SYNGR3,
B3GALT6, BECN1, CDR2L, PRPH2, KAZN, LYST, GAL3ST1, SGK2, SDK1, MOB4, VPS33A, CIAO1, KDM7A, CFLAR, XRN2, MTSS1, SLC30A7, NENF, ABHD12, NIPSNAP1, CHN1, NHS, NRM, KHK, RAB4B,
CDC37L1, FMN1, GNB3, S100A5, CRIPT, RIMS3, NLRP2, SYNGR1, CADPS2, CD164, UNC13C, ECE2, NDUFA12, NFYA, KCNH1, KLK15, KRTDAP, PPM1F, CPEB1, MCM2, TLR8, CYBB, ERC1, CLMN, SLC38A2,
TOM1L1, HMG20A, WNK2, RGS1, KIF3C, CEMIP2, ST6GALNAC5, NTNG1, SIAH2, PTBP1, PI4K2A, AARS1, PLD1, SARS1, ATG5, HSPG2, IREB2, NTRK2, MIR183, ASIC1, HHAT, BIN2, SLC22A17, SEMG1, HYOU1,
WNK4, CUL3, ATP2B1, KRT14, TCHH, LRRC4, LRIG2, C9orf78, TLR1, NETO1, AUTS2, HEPN1, KCNK13, DGKA, HAP1, TLR5, SYNJ2BP, CCAR1, SORL1, MMP1, ANXA11, RAD50, KCNJ2, NAPA, THUMPD1,
NXN, HTR7, CERS6, DBN1, KCTD12, KIF14, TRIM9, SLC39A7, ABCC1, ARPP19, SLC26A11, CNTN3, MKNK2, CAPS2, SYNGR2, SLC3A2, PIGB, LSAMP, S100A13, KDM1A, RAB43, TTC8, SLC25A20, EXOG, NETO2,
ABCA8, HCRTR1, TIMP1, STX1B, GSE1, RNF139, FOXM1, RSPO3, TSC1, SNTG1, NDRG3, TP73, FASLG, SLCO1C1, LAMA2, RFC5, HNF4A, HIF3A, AHSA1, DDX1, LASP1, NR2E3, QKI, SYNPO, SCN4A,
FXYD2, GJC2, NTNG2, GCLM, ANKRD6, SLC12A6, GABRA5, EMG1, ENTPD2, MPDZ, CLSTN3, SYNJ2, EPRS1, GPR45, ROBO1, RFC3, CHST15, FOXE3, S100A10, MAP3K8, OSTF1, CSPG5, SNAP91, KRT20, DAP,
CDK11A, ATG4B, RORB, NPB, ZFAT, CNGA1, JARID2, MAP2K2, SLC16A4, ATG4C, CAPN10, IL13RA1, PDE9A, PRSS1, SOCS6, SLC16A1, LGR6, SNHG12, TPD52L1, WEE1, SLC16A3, RENBP, SRSF1, DLAT, DMBX1,
GMFB, KIF4A, QPRT, HNRNPF, OR3A1, TNK2, DEPTOR, PTK2B, PLK1, GABRE, DDX53, SPOP, STRA6, AKR1C3, HLA-DOB, PGRMC2, KTN1, NEU2, CLIC4, TSPYL1, EXOSC8, RERE, CANX, DAB2IP, TMEM25,
JDP2, TLR3, KCNIP4, AKAP1, SEMA4G, GCKR, CCT4, EZH2, SEPTIN6, AKR7A3, NEIL3, FOLR1, TDRD6, MCM4, XPNPEP3, MED28, LYRM4, MAP4K2, ATF4, PRG4, NTN4, RBBP4, KCNQ5, HLTF, SNRNP40,
IQSEC3, NPAS2, STK25, CHRNE, IFT25, FUT9, WNT8B, ATP2B4, HTATIP2, CHEK1, CIRSR, SCGB3A2, NUMB, SLC25A13, WDR36, SLC23A1, MKNK1, EIF6, ONECUT2, PAH, TLR9, TENT2, IRS4, APEX1, MEGF10,
LMBR1, ADH7, LIN7A, FAXDC2, CALU, SPTBN1, REG3A, GNAT1, SEMA3F, E2F3, SIM2, FNDC3A, ITGA8, TMEFF2, CXCR5, ZFHX3, KDM6A, OLIG1, TPST1, MIR96, FCGR1BP, KDM6B, CKMT1B, SLC25A17, C12orf57,
MAP3K12, AKAP13, ADAMTS2, UNC13B, ELAVL4, LINGO2, RBPMS, XPNPEP2, PIAS3, ADRB1, CAPNS1, POU6F2, MNT, IPPK, CHD8, PTPRS, FOXD3, PTPRB, USP5, TIMELESS, CCM2, SLC6A6, HSF4, DDB1, TGIF2,
LCMT2, VIT, CDC20, GPR17, S100A2, CD276, PDHB, ING1, VPS11, MATN3, PIGF, SPARC, GSK3A, C1D, AFF1, NAMPT, EWSR1, LRIG3, RASSF1, HLA-G, GAS1, UNC5B, MUSTN1, THEM5, FOXG1,
BLVRB, NOTCH3, PGLS, PML, PTMS, SNRPN, KCNH5, HES1, DNPH1, GLG1, ERBB3, RAD21, SSBP2, CLDN1, CYTH4, UTP3, ATF1, HMGN2, CEP290, DHH, AKR1B10, RGS6, CLDN7, PINX1, IQSEC1,
EIF2AK4, BMI1, MSTN, SIRT1, PRTN3, ENPP1, CTCFL, MAPK8IP3, SLC30A5, KHDRBS3, ERCC5, NEU3, PRCD, STX4, MAPK1, NEUROD6, LEFTY1, GRPR, FBXO8, ECT2, TM4SF5, RGMA, TFF2, NOTCH4, GFRA1,
KCNK2, MMP8, PAX3, BTRC, CUX1, TRPV4, ADH4, ANXA7, SHKBP1, PLAU, PCSK5, DEFA1, PLXNA2, AQP8, SUZ12, NELL2, ADGRL2, DUSP4, TLE2, PSMC6, DPYSL2, ANXA6, POU3F3, ERCC4, SELP,
ADGRG1, TFF1, GOT1L1, HSPE1, PPP2CB, HOXA5, SLC1A1, SCGB1D2, NEO1, ALDH1A3, PLCH2, EFNA1, CXCL14, NPTXR, ATP5PF, TP63, RAMP1, PPIB, DYSF, TXNIP, MYCL, ERP29, PRKAA1, CXXC5, IGLL5,
ACAP3, PSMB4, RARRES2, AEBP1, ABCD4, SMARCA4, NOC2L, NACA, PLXNA4, HMGB1, GRM6, LXN, SATB1, NPDC1, ABHD6, SHC4, LYN, BMP3, CCNT1, RHOT1, CAMKK2, VGLL3, KCND3, CCS, RIC8A,
GP2, FEM1B, BORA, KRT7, HDAC5, ADPRH, RIMS1, MFN1, DARS1, RFC4, ASMT, IGLV2-8, ADCY4, CBL, ARF6, ARR3, CYP1B1, IRF2, TGM4, PDLIM3, GABARAPL2, FADD, ACAN, PAGE5, RGPD3,
GDF7, FXYD1, MCRIP2, RAB27B, ELAVL1, RHOQ, PLA2G4A, RBP2, MED1, WNT7B, ENTPD5, LMO1, INPP5A, ERP44, KCNJ6, ROS1, RAB6A, KIF3A, CUL4A, FOXP4, IGSF11, ADCY7, LIMK2, DDR1, SRPRA,
HGF, CCNB3, SPG7, ASPH, SMAD7, TIMM23, MAP2K4, AGA, NSUN2, STMN3, HDAC11, CDC5L, PTPRA, CORO1C, SCEL, NFKBIZ, PTTG3P, NAGA, EME2, PLAAT5, C3AR1, WDFY2, CAMTA1, MAS1, SCN5A,
CDK5RAP3, CHORDC1, RHD, VGLL2, IFT70B, EEA1, TPH2, AQP5, CAPS, TSPY1, PFN3, CXCL8, OMG, PACSIN2, GJA5, STATH, IGKV1-17, ALK, ACOX1, CRABP2, NAV1, PRSS50, LEPROT, EFEMP1, ZFYVE26,
PDSS2, FGF5, ADCY5, PDLIM4, GIPR, MRAP2, WNT7A, NUPR1, PTDSS1, RANBP9, STIM2, TFF3, KNL1, NAGLU, POU3F2, IDS, COBL, NLN, KCNJ16, GPR139, ELOVL4, ST8SIA4, PHYH, CAPZB, DLL4,
AIRE, TRPC5, KCNJ1, CAMKK1, SETD1A, MAPK10, HSPB3, RCC1, ROM1, CAPN6, CRTAC1, CGB1, RDX, LAPTM4B, CACNA1S, CNTLN, KIAA0586, ULK1, CD79B, ADCY9, NT5C1A, HS6ST1, KCNIP2, ADCY3, RTRAF,
CERS1, SNTB2, CLDN3, FUT7, RNMT, ADAM11, SOD3, SLC17A9, DAZL, TALDO1, HMCN1, MVP, HNRNPAB, SELENOW, TTC29, NDRG4, EFNA5, GIPC1, SPTBN4, CTNND1, UBQLN2, MRE11, REST, RHOA, EML4,
TMEM245, LAMB2, ACAA1, DLL3, GRM8, GPHRB, RPE65, CAV3, PDSS1, NRN1, ONECUT1, SCGB2A1, UGT1A6, TNS2, GLUD1, KARS1, AREG, SKP1, QRFPR, ISG15, POLK, ID1, CGREF1, ARVCF, USP9Y,
EBF1, VCX, DNMT1, ASIC3, CDKN2B, IFITM2, MIR133B, SLC9A6, OFD1, ZBTB48, MYO15A, CDAN1, CSNK2A1, YES1, SLC7A11, VCX2, H1-5, GJA8, CDR1, ATP6AP2

Set: cerebellum
A large dorsally projecting part of the brain concerned especially with the coordination of muscles and the maintenance of bodily equilibrium, situated between the brain stem and the back of the cerebrum , and formed in humans of two lateral lobes and a median lobe. (BRENDA Tissue and Enzyme Source Ontology, BTO_0000232)
